Organism: Homo sapiens
Source: Enrichr library Rummagene transcription factors
Set type: gene sets mined from supplementary tables of open-access papers
Resource: https://rummagene.com/

Genes (15):
- PRRX1 (paired related homeobox 1)
- RECQL4 (RecQ like helicase 4)
- RRM2B (ribonucleotide reductase regulatory TP53 inducible subunit M2B)
- SERPINB6 (serpin family B member 6)
- SLC22A4 (solute carrier family 22 member 4)
- SLC52A1 (solute carrier family 52 member 1)
- SLC52A2 (solute carrier family 52 member 2)
- SNAI2 (snail family transcriptional repressor 2)
- SPARC (secreted protein acidic and cysteine rich)
- TBC1D24 (TBC1 domain family member 24)
- TIMM8A (translocase of inner mitochondrial membrane 8A)
- TNC (tenascin C)
- TSHZ1 (teashirt zinc finger homeobox 1)
- TYR (tyrosinase)
- WBP2 (WW domain binding protein 2)

Gene set: PMC9645625-pone.0276233.s001.docx-0-POU3F4 POU3F4
Study: PMC9645625
